Organism: Xenopus laevis
Source: Alliance of Genome Resources disease annotations
Evidence codes: IEA electronic annotation

Associated genes (3):
- hephl1.L (hephaestin like 1 L homeolog): implicated via orthology, IEA based on HEPHL1 (Hsa)
- ripk4.L (receptor interacting serine/threonine kinase 4 L homeolog): implicated via orthology, IEA based on RIPK4 (Hsa)
- ripk4.S (receptor interacting serine/threonine kinase 4 S homeolog): implicated via orthology, IEA based on RIPK4 (Hsa)

Further genes annotated to more specific terms (169):
abca5.L, abca5.S, adam17.L, adam17.S, ahsg.L, alx4.L, alx4.S, antxr1.L, antxr1.S, apcdd1.L, apcdd1.S, ar.L, arid1a.L, arid1a.S, arid1b.L, arid1b.S, arid2.L, arid2.S, bcs1l.L, bdnf.L, bdnf.S, bicra.L, bicra.S, c2h3orf52.L, c2h3orf52.S,
cdh3.L, cdh3.S, cldn1.L, cldn1.S, ctla4.L, ctla4.S, dcaf17.L, dlx3.L, dlx3.S, dnmt1.L, dnmt1.S, dpf2.L, dpf2.S, dph1.L, dph2.L, dph5.S, dsc3.L, dsc3.S, dsp.L, dsp.S, eda.L, eda.S, edar.L, edar.S, edaradd.L,
edaradd.S, ednra.L, ednra.S, ehmt2.L, eps8l3.L, eps8l3.S, ercc2.L, esr2.L, fgf5.S, foxe1.L, foxe1.S, foxn1.L, foxn1.S, gja1.L, gja1.S, h6pd.L, h6pd.S, hdac1.L, hdac1.S, hdac2.L, hdac2.S, hdac7.L, hdac7.S, hoxc13.L, hoxc13.S,
hsd11b1.L, hsd11b1.S, htra1.L, htra1.S, igf1.L, igf1.S, ikbkg.L, il18.L, il18.S, jup.L, jup.S, kank2.L, kank2.S, kdf1.L, kdf1.S, kdm1a.L, kdm1a.S, kdm4a.L, kdm4a.S, kdm4b.L, kdm4c.L, kdm4c.S, kdm5a.L, kdm5a.S, lef1.L,
lef1.S, lipi.L, lipi.S, lox.L, lox.S, lpar6.L, lpar6.S, lss.S, ltv1.L, mbtps2.L, mx1.L, nans.L, nans.S, nfkbia.L, nfkbia.S, notch4.S, odc1.L, odc1.S, pnpla6.L, pnpla6.S, poc1a.L, ppp1cb.L, ppp1cb.S, ptpn22.L, rbm28.L,
rpl21.L, rpl21.S, rps23.L, rps23.S, shoc2.L, shoc2.S, skic2.L, skic3.L, slc25a24.L, slc25a24.S, smarca2.L, smarca2.S, smarca4.L, smarca4.S, smarcb1.L, smarcb1.S, smarcc2.L, smarcc2.S, smarcd1.L, smarcd1.S, smarce1.L, smarce1.S, snrpe.L, snrpe.S, sox11.L,
sox11.S, sox18.L, sox18.S, sox4.L, sox4.S, srebf1.L, srebf1.S, st14.L, st14.S, tpmt.L, trps1.L, trps1.S, twist2.L, twist2.S, vdr.L, vdr.S, wnt10a.L, wnt10a.S, zpr1.L

Disease: hair disease
An integumentary system disease that is located in hair.
Identifier: DOID:421
Synonyms: hair diseases
Parent terms: is a integumentary system disease; is a skin disease
Child terms with annotated genes: Bamforth-Lazarus syndrome (2); Bjornstad syndrome (1); brachycephaly, trichomegaly, and developmental delay (2); inflammatory poikiloderma with hair abnormalities and acral keratoses (1); trichorhinophalangeal syndrome type III (2); Naxos disease (4); trichohepatoenteric syndrome (2); trichodontoosseous syndrome (2); familial isolated trichomegaly (1); familial woolly hair syndrome (4); pure hair and nail ectodermal dysplasia (2); photosensitive trichothiodystrophy 1 (1); trichorhinophalangeal syndrome type I (2); Menkes disease (2); hypertrichosis (32); hypotrichosis (107); Hirsutism (8)
